MP_ABNORMAL_CUED_CONDITIONING_BEHAVIOR
Mus musculus, MSigDB 2026.2.Mm, Mammalian Phenotype Ontology

anomaly in the ability of an animal to learn and remember an association between an aversive experience (the unconditioned stimulus (US), usually a shock) and a neutral stimulus (the conditioned stimulus (CS), usually an auditory cue or light flash)

Exact source: MP:0001454

Members (161):
Acss2, Actmap, Add2, Aff2, Amph, Ankfn1, App, Arc, Arid1b, Arx, Asb7, Atxn1, Auts2, Babam1, Bbs4, Btbd9, Cacna1c, Camk2a, Camk4, Caskin1, Cbarp, Cbx5, Cdh2, Cdkl5, Chrm3,
Cnr1, Comt, Copz1, Creb1, Crem, Crtc1, Ctnna2, Ctnnd2, Ctsa, Cul4a, Cyfip1, Dbn1, Dnmt3a, Drd3, Dtnbp1, Eef1d, Ehmt1, Eif4h, Emd, Epha6, Eps8l2, Esr2, Fam20c, Fez1, Fgf13,
Fmr1, Frrs1l, Ftsj1, Fuca1, Fxyd6, Fzd3, G2e3, Gabra2, Gabra5, Gabrd, Gatad2b, Gdi1, Git1, Gjd2, Gmppa, Gnpat, Gpr88, Gria1, Grik2, Grin2b, Grm5, Gtf2ird1, Htr2c, Idnk, Il4i1,
Jakmip1, Kansl1, Kcne1, Kcnn2, Kcnt1, Kctd12, Kctd16, Kdm5c, Kif21b, Kl, Ksr1, Lgals3, Limk1, Lrrtm1, Lynx1, Lypd1, Mapk1, Mapt, Matr3, Mecp2, Myt1l, Nab2, Ncf1, Nexmif, Nlgn3,
Nlk, Npas2, Npr2, Nrg3, Nrn1, Nsg2, Omd, P2rx5, Pald1, Pde4b, Penk, Plat, Pomk, Prkacb, Prkcb, Prrt2, Ptchd1, Ptma, Ptprg, Rab39b, Rai1, Rin1, Rps23rg1, Septin14, Shank3,
Sla2, Slc10a5, Slc25a18, Slc6a1, Slitrk2, Slitrk4, Sowaha, Sp4, Spire1, Src, St8sia2, Stx1a, Syngap1, Tasor, Tbr1, Tcf4, Tent5a, Th, Thra, Timp2, Tmem132e, Tmem35a, Tmod2, Trpv1, Tubg1,
Tulp4, Ubqln4, Upf3b, Vdac1, Vdac3, Vldlr, Washc4, Wfs1, Wwc1, Zfyve27, Zic2
